# ZKSCAN7 (zinc finger with KRAB and SCAN domains 7)

Organism: Homo sapiens
Source: ChEA3 tissue library, prostate
Content: genes co-expressed with the factor in samples of this tissue

Co-expressed genes (300):
NPR1, GHRL, C3orf86P, AC090958.5, ACMSD, SP140, PLB1, NT5C1B, RP13-512J5.1, GRIP2, GPAA1P2, CCDC181, GPR55, RP11-434D12.1, RPL23AP32, CCRL2, HOXD3, SSUH2, ALKAL2, RPL23AP18, LBX2, SEC16B, CR1, LIMS3, RP11-301M17.1,
ARHGEF33, RP11-495P10.10, RPL23AP34, LEFTY2, RP11-690I21.3, TRIM17, AC144568.4, CATIP, AC131097.4, VIT, LILRA6, SH3BP5, STAT4, AC007389.1, UPP2, AC213203.1, FMO2, RMDN2, STPG4, LCT, SLC6A1, AC108938.5, RPSAP18, HOXD8, PFN4,
CNTN4, PLGLB1, HMGN2P20, KIAA1614, ANKRD18DP, MRLN, SLC22A4, STON1-GTF2A1L, FKBP7, CLEC4F, ULK4, CACNA2D3, HOXD1, PDCD1, ESPNL, KIF28P, OXER1, FAM124B, AC007283.4, CXCR2P1, CATSPERE, CDH9, LMO7DN, PTPRVP, FTOP1,
SLC23A3, RBKS, IL21R, KRABD1, IL36R, ZNF860, CCR3, RP11-466F5.6, HOXD4, KCNK2, ZMYND10, FGD5, RFX8, NDUFAF4P3, MAP10, ARHGAP25, FBLN7, RP11-52B19.10, LINC00431, ACYP2, M1AP, ASPRV1, PRR13P1, CALCRL, ZCWPW2,
ADGRF3, SYN2, CFAP65, RP11-694I15.7, AC068279.3, RP11-507M3.1, FER1L5, CCDC192, RPL23AP53, FAM78B, API5P2, ANKRD53, GJC2, POMC, RP11-1223D19.1, LYG1, RP11-134G8.6, FCRLA, PJVK, ICOS, RPL23AP23, TACR1, FMO3, GALNT15, CADM3,
CRACDL, PLD5, NICN1, NBPF5P, HAAO, RP11-497H16.7, RPS7P1, KRT8P15, SLAMF1, GCKR, LDB2, ADH1C, ECEL1, DNAJC27, MPZ, CDK15, CPO, CCR5, CAVIN2, LAT, SNTG2, RP11-488L18.3, ZNF512, UCN, SIGLEC8,
AC097359.2, AC092798.2, KLHL30, RP11-6L6.2, PTPRN, DIRC3, RPS21P4, ABCG5, SLC19A3, NLRC4, ARGFXP2, RP3-454G6.2, IL18R1, FASLG, ADH1A, XXCOS-LUCA11.5, HYAL1, RP11-136C24.3, TMEM169, CIMIP2C, CH17-478G19.2, RP11-111H13.1, EGFLAM, KLHDC8A, RP11-763B22.3,
NONOP2, RP11-724O16.1, UBE2FP1, ZAP70, OR7E91P, MAP3K19, ADIPOQ, GCSHP3, AC005176.2, TNFAIP6, MS4A15, AC006011.4, PRELID2, DRC1, EIF2B4, DASS-23B5.1, MATN3, ZPBP2, SUGT1P2, MED28P3, AP000705.8, DNAJC19P5, ZNF502, SPINK13, HMGB1P3,
PLCL2, CAPN9, CD48, RP11-74C1.2, RBM44, RPSAP16, NRADDP, CHL1, RPL15P3, HLA-DRB6, ERICH2, RP11-456P18.2, APELA, FAP, OSTN, AC092835.2, TRPV2, IHO1, C1orf105, QPCT, CNIH3, GJA5, RNF186, CH17-13I23.3, AC008074.5,
FCGR2B, RPSAP26, CD96, CCR2, EPHB1, SNX25P1, LY75, MTND5P25, CLRN1, RP11-401N16.2, NUDT7, KCNJ13, PP2D1, TPTE2P6, MFSD2B, RPL23AP1, GLYCTK, MRPS18AP1, TSNAX-DISC1, CYP4F29P, CYS1, OR2L13, KIF9, RGS18, ARSL,
RP11-141C7.2, VAX2, CACNA1E, SUGT1P1, AXDND1, HSD17B7P1, CHIA, C1orf54, ACVR2A, RUFY4, FAM228A, PDE1A, AC007272.3, TMEM198, DHX57, RP11-290P14.2, AC093162.5, TRIM67, MTND5P27, RP11-29H23.6, SLC35F4, NHLH1, MIX23P3, SNX18P4, SPMIP3,
CD247, VSTM1, HMGB1P31, HSD17B13, ADH1B, TPRG1, GNRHR, AL450992.6, ANKAR, RP11-464D20.2, RPL36AP13, FAHD2CP, BP-2171C21.2, RP11-365O16.5, SMAD1, AC006461.2, AC245100.1, CALHM6, CRYBA2, IL18RAP, FNDC4, TRMT44, TPTE2P1, THBS3, PDZK1P1
